# superpathway of methionine degradation

Organism: Mus musculus
Source: MouseCyc, ConsensusPathDB

Genes (21):
Ahcy, Ahcyl, Ahcyl1, Ahcyl2, Bhmt, Bhmt2, Cbs, Cdo1, Cth, ENSMUSG00000104463, Got1, Got1l1, Mat1a, Mat2a, Mat2b, Mcee, Mmut, Mtr, Pcca, Pccb, Suox
